Pectobacterium carotovorum subsp. carotovorum PC1: curated Gene Ontology annotations
Source: UniProt-GOA
Evidence codes: IDA direct assay; ISS sequence or structural similarity

magnesium ion binding (molecular function, GO:0000287)
- PC1_4063 (D-galactonate dehydratase family member PC1_4063): enables, ISS
- PC1_0802 (D-galactonate dehydratase family member PC1_0802): enables, IDA PMID:24697546

mannonate dehydratase activity (molecular function, GO:0008927)
- PC1_0802: enables, IDA PMID:24697546

protein homodimerization activity (molecular function, GO:0042803)
- hemF (Oxygen-dependent coproporphyrinogen-III oxidase): enables, ISS

ribonucleoside triphosphate phosphatase activity (molecular function, GO:0017111)
- PC1_3675 (Inosine/xanthosine triphosphatase): enables, ISS

carbohydrate catabolic process (biological process, GO:0016052)
- PC1_0802: involved in, IDA PMID:24697546
